Transcription factor: POU3F4 (POU class 3 homeobox 4)
Species: Homo sapiens
Database: ChEA3 tissue library, upper GI
Content: genes co-expressed with the factor in samples of this tissue

Co-expressed genes (300):
MSTN, RP11-79P5.10, RP5-837I24.5, HMGB3P22, HPR, RP11-543E8.2, GOLGA8VP, AC012066.1, RP11-366M4.11, RP11-494K3.2, CTA-85E5.6, AC243756.1, RP11-366I13.3, KRT8P30, RP11-33B1.1, ELL3, PANX2, FCHSD1, OPRL1, RPL12P42, GNB5, RPL18AP8, COL6A5, NEURL2, RP11-941H19.1,
PPIAL4E, G0S2, RP11-114H23.3, AP3M2, ACSM6, RP11-209M4.1, RPL3P1, ZKSCAN5, CTD-2021A8.3, MIDN, MTAPP1, RGPD1, AC092638.2, ZNF876P, FDX1P1, OR5T3, PPP1R21, OR2AL1P, FAM43B, RP11-560B16.5, MGAT4EP, SLC16A4, RPL5P9, PEX11G, EEF1A1P12,
RPL12P8, AC079922.2, FUCA2, RFESD, FO538757.1, ADM5, FTLP3, INVS, MED8, ZCCHC7, OFCC1, NAT2, RRP8, CCDC142, C2orf66, EIF2B3, FAM117B, SLC27A1, ACOT1, SRGAP2C, DTNBP1, ANKRD7, RPL9P3, CYP17A1, KLHL13,
SLC25A28, PCP4, IL7, LIG4, AK8, ZNF587B, TAS2R13, MAEL, FTCD, ZNF432, GOLGA6A, RP11-621K7.1, RP11-364B6.2, MIA2, MAGEL2, VMO1, PRAP1, KCNC1, ZNF688, MINAR2, RO60, RP11-305M3.2, RP1-181J22.1, FUNDC1, PAQR7,
ZNF184, CTD-2515H24.1, RPS3AP12, PPP1R2B, RHCE, MSRB2, KRT10, PIGHP1, UBQLN2, ZNF165, MTRNR2L5, FZD2, SLC25A40, LRP4, R3HDML, RP11-81M19.1, RP11-209A2.1, IL27, COX6B1P4, VRK1, PHACTR4, HYDIN2, FOXN4, ANKRD26P1, EEF1AKMT2,
C4orf46, GIMAP6, TRAPPC5, DDX20, RP11-404G16.2, RP11-64K7.1, RPL7P33, IHO1, KDM6B, ABHD14A-ACY1, FAM133A, TMIE, NIPSNAP3B, RP11-366M4.2, NFATC4, ATP8B3, ALOX15, GUCY2F, FAM151B, PRUNE1, OR4E1, ABCC11, LRRC27, POLR1G, UBAP1L,
ALDOC, OR6C64P, RPS3AP49, RP11-313I2.5, TCP10L2, PNPT1P2, AC004069.1, AK6P1, OR4D10, UBE2V1, OR2W6P, NUDT6, OR6C76, ABCB10P1, DUX4L34, TRIM77BP, OR6C6, RP11-560O20.1, MAIP1, NT5CP1, IFNA13, HMCES, RPL23AP95, TCP10L3, RPL7P5,
ZNF563, RP11-468E2.2, ART2P, NACAP2, VAMP4, CHORDC1, FMOD, OC90, FMO11P, CDC27P3, PAIP2B, UGGT2, NEO1, FILIP1, ABCB10P3, RAP2A, CTD-2666L21.1, UNC93B6, METAP1D, CALCA, PECR, EIF3KP1, ZNF723, TAS2R30, IDH3B,
CBX6, OR8S1, TAFA2, RP11-16F15.2, RD3, RP11-430C1.2, P4HA2, COX7A2L, ZNF623, RASL10B, FBXO4, GCA, TXN2, FUT1, TRIM24, ZBTB9, DCAF4L1, FAM78B, COMMD6, TTC4, MAP3K11, NEUROG1, MT-ND1, OR5AR1, BEND4,
TIMM23B, RP11-72M10.5, OR8B9P, RP11-307L3.2, RP11-61F5.1, RGS7, ZIM3, ABCF3, PMP2, FBXO47, YKT6, BCL2L14, CTSLP2, CACNG7, SRRM1P2, RP11-388E23.4, CCDC63, RP5-1097F14.1, THAP12P5, CTD-2510F5.6, TRPC7, ANKRA2, PPFIA2, DDX43, SMIM13,
ZBTB43, AC008850.3, RP11-59D5__B.3, RP11-613M5.2, RARRES2, TARBP1, EYS, RP11-401E5.2, CMPK2, RP11-174O3.3, MYB, POU5F1P6, KAT14, ZNF334, TINAG, RP4-791C19.1, ZBED11, CMIP, KRR1, HABP4, FLRT2, MTCH2, ANGPTL6, TCF7L2, EEF1A1P9,
HDAC5, KRT18P50, LARP4, RP11-472B18.1, GLIPR1L2, SAXO2, MRPL48, ZC3H12D, PIGP, LONP1, RP11-20I20.1, ICAM3, TCF21, UBE2V2P2, RPL21P54, ZIM2, MC1R, ANKRD18A, TASL, ELN, SEPTIN14P19, WASHC1, PEAR1, WNT2, RNF182
